Set: proliferationpromoting
Species: Homo sapiens
Database: Harmonizome dataset GeneRIF Biological Term Annotations
Set type: biological term
Association: gene-biological term associations from literature-supported statements describing functions of genes
Measurement: association by literature curation

Genes (8):
- TERT (telomerase reverse transcriptase)
- SKI (SKI proto-oncogene)
- MRTFA (myocardin related transcription factor A)
- E2F2 (E2F transcription factor 2)
- AR (androgen receptor)
- PKP1 (plakophilin 1)
- E2F1 (E2F transcription factor 1)
- VEGFA (vascular endothelial growth factor A)
